Organism: Mus musculus
Source: MSigDB 2026.2.Mm, Mammalian Phenotype Ontology

Members (581):
Foxn1, Kdm4c, Was, Ikbkg, Msn, Magt1, Mlf1, Mfap2, Rel, Sharpin, Trib2, Sh3bp2, Fcamr, Vav2, Hspa9, Coro1a, Exo1, Mark2, Usp17lc, Arid3a, Pdcd1, Mgl2, Sh2d3c, Dock11, Gimap1,
Mcph1, Sting1, Cebpe, Vav1, Ifih1, Gapt, Stat1, Themis, Itgb2, Mir148a, Vcam1, Nr3c1, Lyl1, Sphk1, Klhl6, Gmds, Apex2, Kmt2a, Cd72, Bank1, Id3, Il2rb, Tnfrsf11b, Pbx1, Hsd17b11,
Sirt6, Fam72a, Kit, Pfas, Cyp19a1, Arhgef4, Bst1, Unc93b1, Zbtb1, Scarf1, Cds2, Irf2, Gt(ROSA)26Sor, Cxcl12, B3gnt5, 9430015G10Rik, Lair1, Ighd, Cxcl13, Rhof, Serpini2, Ydjc, Polb, Cd59a, Gimap5,
Blnk, Rasgrp3, Crbn, Pnp, Socs1, Aldh1l2, Tyrobp, Gm5544, S1pr1, Elmod1, Mir34a, Siglec1, Igkc, Tnip1, Cd28, Lilrb4a, Etv6, Abl1, N4bp1, Cd79b, Fnip1, Iglc1, Fos, Rgs13, Rorc,
Sp3, Nlk, Rasa3, Siglecg, Il6, Avpr1a, Cd74, Mpzl2, Psmb10, Rpl22, Cd24a, Lyn, Itgb7, Tcf12, 2310022B05Rik, Sphk2, Arpc1b, Sytl1, Cdkn1a, Arid5b, Lcn2, Pole4, Nckap1l, Nedd4, Fam76b,
Plcd1, Plcl2, Nbn, Htra2, Hcls1, Npy1r, Gcnt1, Tcf4, Plcg2, Relb, Ms4a1, Hells, Cttnbp2, Fli1, Spta1, S1pr2, Prkcb, Clspn, Bcl6, Atm, Ppic, Prkcd, Gpatch2, Dock10, Gon4l,
Cd84, Ccnd3, Cd36, Dtx1, Twsg1, Map3k14, Cux1, Crebbp, Cr2, Fcgr2b, Ociad1, Cd40, F3, Mir150, Il2, Akap9, Bmi1, Eps15, Rras, Micu1, Gfi1, Fbn1, Bmal1, Nfkbid, Mtss1,
Cebpb, Shld1, Msi2, Ccl21a, Tdp2, Dnajc11, Esr1, Il6st, Akap13, Itgal, Ccr7, Bmf, Hax1, Nfkb2, Prkdc, Tnfsf15, Paxx, Dph6, Myc, Picalm, Rinl, Adgrg3, Mzb1, Dapp1, Dck,
Mdc1, Bad, Klhl14, Ccdc171, Rag1, Myb, Bclaf1, Aicda, Lig4, Inpp5d, Card11, Syk, Traf3, Sox4, Clptm1l, Klrk1, Tbrg1, Lrrc8a, Smarcal1, Pdia6, Ikbkb, Rgs3, Tle4, Lta, Madcam1,
Tshr, Ruvbl2, Lnx1, Cd6, Mtor, Csf1, Traf2, Cd83, Pik3ap1, Cd40lg, Parl, Ncoa3, Fgl1, Spen, Notch2, Galnt1, Mgat2, Arhgdib, Cdkn2b, Nfkbib, Ptgs2, Gnrh1, Mfng, Il7r, Rassf2,
Tcf7, Cbfa2t3, Pirb, Gpr183, Ifngr2, Rnf8, Ric1, Ltb, Atp11c, Aff1, Lbr, Cog6, Dock2, Bach2, Zfp574, Parp14, Cmtm4, Nfatc2, Sppl2a, Sik3, Elf4, Bcl11a, Cxcr4, Scmh1, Flt3,
Ebf1, Mir155, Ighm, Maml1, Polg, Rad50, Asxl1, Malt1, Slc33a1, H2-Ab1, Col7a1, Wipf1, Fshr, Nkx2-3, Sema4d, Clec4d, Zeb1, Nedd9, Bax, Polq, Jchain, Ercc6l2, Xrcc6, Mras, Il21,
Ets1, Cbfb, Elk4, Tlr4, Fus, Ung, Nfkbia, Pik3c2a, Trp53, Ptpn6, Tet2, Samsn1, Tom1l2, Nudcd3, Cd79a, Hoxc4, Ackr3, Nup98, Erg, Icos, Ifnb1, Lat, Tnf, Poll, Tmem127,
Mfsd2b, Kl, Parvb, Lmbr1l, Asah1, Niban3, Rela, Kdelr1, Mecom, St6galnac2, Fes, Fen1, Rassf5, Tnfaip3, Rgs1, Rac2, Mefv, Prdm11, Cyld, Tnfrsf13c, Sesn1, Arhgap45, Dll1, Tlr8, Tlr7,
Tnfsf11, Clpp, Tnfsf13b, Arhgef1, Mgat5b, Cycs, Cd3e, Tac4, Parp1, Cd209b, St6gal1, Spi1, Diaph1, Pou2f2, Swap70, Cd19, Zbtb7a, Zfp318, Cd37, Nfil3, Zc3h12c, Dicer1, Rag2, Cd4, Zfyve16,
Nfkb1, Car9, Hprt1, Ikzf3, Spns2, Nhej1, C1qtnf6, Ccr6, Rarres1, Dbr1, Elmo1, Tdrd3, Pole3, Slco1a5, Pld4, Stk4, Sh2d1a, Duoxa2, Slc1a5, Abcg8, Timp2, Ltbr, Macroh2a1, Apoe, Pms2,
Gcnt2, Rigi, Acsl3, Cd209d, Arhgap17, Kdm8, Pclaf, Aire, Cd209a, Birc3, Flt3l, Snrnp40, Tg, Tnfrsf13b, Aplf, Ccr2, Pax5, Tgfbi, Abcg1, Runx2, Cd5, Bcl10, Tnfrsf9, Cd22, Il2rg,
Nlrp1a, Igha, Prdm1, Tpp2, Rev3l, Arid4a, Mysm1, Lpxn, Ftx, Wbp1l, Fasl, Eef1a2, B4galnt2, Sash3, Trp53bp1, Sh2b2, Tnfsf13, Dclre1c, Fas, Cd81, Nlrp6, Klrb1, Ewsr1, Tox2, Tnfrsf11a,
Rif1, Tank, Cyren, Itga4, Irf4, Cd8b1, Tnfaip8l2, Arhgef6, Cd69, Ifng, Galr2, Chst1, Fzd9, Marchf9, Git2, Ar, Esr2, Tarm1, Il7, Tcf3, Pou2af1, Agtpbp1, Cdh17, Cxcr2, Pgm3,
Myo1g, Ighg2c, Fgfr4, Fam110b, Ighg1, Rev1, Col10a1, Dock8, Dkc1, Btk, Zc3h12a, Cdkn2c, Ppp1r18, Irf8, Phc1, Il5ra, Kat6a, Polm, Itk, Xrcc5, Otud7b, Chrnb2, Bcl3, Il18bp, Son,
Pik3cd, Il10, Zfp335, Fbxo7, Crlf2, Traf6, Bcl2l11, Ccr10, Rnf168, Efhd2, Ssbp2, Shcbp1, Fcmr, Jak3, Batf, Primpol, Ep300, Mir210, Zscan10, Mybl1, Foxp1, Ptpn22, Ercc1, Trex1, Smad7,
Rragc, Igll1, Cd274, Sgpl1, Hbs1l, Ifngr1, Icosl, Pik3r1, Dsg3, Runx1, Sfn, Sh2b3, Acp2, Itfg2, Fubp1, Tcirg1, Bcl2, Ptprc, Myoz1, Pepd, Cxcr5, Tnfrsf17, Ern1, Irf1, Prkcz,
Ptprj, Pfdn1, Il5, H2ax, Rasgrp1, Elf1, Ptpn2, Kmt2e, Jak1, Copa, Msh2, Rras2, Pou1f1, Ikzf1, Vpreb1a, Traf3ip2, Spib, Stat6, Prkch, Clta, Ncf2, Def6, Mre11a, Pcna, Ccr9,
Zap70, Skp2, Pkn1, Dgkz, Dlk1, Mdm2

Gene list: MP_ABNORMAL_B_CELL_MORPHOLOGY
any structural anomaly of lymphocytes that expresses membrane-bound immunoglobulin complexes in the mature form, and differentiate into antibody-secreting plasma cells and memory cells upon interaction with antigen; B cells are the primary lymphocyte responsible for humoral immunity, and are most effective against extracellular pathogens
Exact source: MP:0004939
